# disease of mental health

Organism: Homo sapiens
Source: DISEASES (Jensen lab), knowledge channel; confidence from 1 to 5

A disease that involves a psychological or behavioral pattern generally associated with subjective distress or disability that occurs in an individual, and which are not a part of normal development or culture.

Genes annotated directly (3):
- APP (amyloid beta precursor protein): confidence 4, AmyCo
- MAPT (microtubule associated protein tau): confidence 4, AmyCo | confidence 5, MedlinePlus
- SNCA (synuclein alpha): confidence 4, AmyCo | confidence 5, MedlinePlus

Genes annotated directly: confidence 5, MedlinePlus (135):
- GABRB1 (gamma-aminobutyric acid type A receptor subunit beta1)
- SNCB (synuclein beta)
- DNMT3A (DNA methyltransferase 3 alpha)
- PIGO (phosphatidylinositol glycan anchor biosynthesis class O)
- GABRA2 (gamma-aminobutyric acid type A receptor subunit alpha2)
- P2RY11 (purinergic receptor P2Y11)
- DRD3 (dopamine receptor D3)
- CTNND2 (catenin delta 2)
- ABCA13 (ATP binding cassette subfamily A member 13)
- PER2 (period circadian regulator 2)
- SYN2 (synapsin II)
- ARX (aristaless related homeobox)
- HTR1B (5-hydroxytryptamine receptor 1B)
- TMLHE (trimethyllysine hydroxylase, epsilon)
- GABRR3 (gamma-aminobutyric acid type A receptor subunit rho3)
- NLGN3 (neuroligin 3)
- EIF4E (eukaryotic translation initiation factor 4E)
- SMARCB1 (SWI/SNF related BAF chromatin remodeling complex subunit B1)
- KCNQ3 (potassium voltage-gated channel subfamily Q member 3)
- PNOC (prepronociceptin)
- DGCR8 (DGCR8 microprocessor complex subunit)
- ZDHHC8 (zDHHC palmitoyltransferase 8)
- PTEN (phosphatase and tensin homolog)
- GRIN2A (glutamate ionotropic receptor NMDA type subunit 2A)
- DRD4 (dopamine receptor D4)
- COMT (catechol-O-methyltransferase)
- SHANK2 (SH3 and multiple ankyrin repeat domains 2)
- PIGV (phosphatidylinositol glycan anchor biosynthesis class V)
- TNFRSF1B (TNF receptor superfamily member 1B)
- AKT1 (AKT serine/threonine kinase 1)
- SCN2A (sodium voltage-gated channel alpha subunit 2)
- ABCB1 (ATP binding cassette subfamily B member 1)
- PPP2R5D (protein phosphatase 2 regulatory subunit B'delta)
- PTCHD1 (patched domain containing 1)
- HLA-DQB1 (major histocompatibility complex, class II, DQ beta 1)
- RPL10 (ribosomal protein L10)
- GAD1 (glutamate decarboxylase 1)
- ADH1B (alcohol dehydrogenase 1B (class I), beta polypeptide)
- OLIG2 (oligodendrocyte transcription factor 2)
- SMARCA4 (SWI/SNF related BAF chromatin remodeling complex subunit ATPase 4)
- MECP2 (methyl-CpG binding protein 2)
- KCNQ5 (potassium voltage-gated channel subfamily Q member 5)
- SMS (spermine synthase)
- PACS1 (phosphofurin acidic cluster sorting protein 1)
- CHD8 (chromodomain helicase DNA binding protein 8)
- SYN1 (synapsin I)
- ADH4 (alcohol dehydrogenase 4 (class II), pi polypeptide)
- PDYN (prodynorphin)
- SLITRK1 (SLIT and NTRK like family member 1)
- FKBP5 (FKBP prolyl isomerase 5)
- YWHAE (tyrosine 3-monooxygenase/tryptophan 5-monooxygenase activation protein epsilon)
- MIR137 (microRNA 137)
- MYT1L (myelin transcription factor 1 like)
- CPT1B (carnitine palmitoyltransferase 1B)
- ADH1C (alcohol dehydrogenase 1C (class I), gamma polypeptide)
- AFF2 (ALF transcription elongation factor 2)
- AVPR1A (arginine vasopressin receptor 1A)
- DGCR2 (DiGeorge syndrome critical region gene 2)
- TAS2R16 (taste 2 receptor member 16)
- KDM5B (lysine demethylase 5B)
- KATNAL2 (katanin catalytic subunit A1 like 2)
- TNF (tumor necrosis factor)
- NOS1AP (nitric oxide synthase 1 adaptor protein)
- CHD2 (chromodomain helicase DNA binding protein 2)
- SOX11 (SRY-box transcription factor 11)
- ARID2 (AT-rich interaction domain 2)
- ARID1A (AT-rich interaction domain 1A)
- OPRD1 (opioid receptor delta 1)
- HIVEP2 (HIVEP zinc finger 2)
- SLC9A6 (solute carrier family 9 member A6)
- GABRG1 (gamma-aminobutyric acid type A receptor subunit gamma1)
- CNTN4 (contactin 4)
- OPRM1 (opioid receptor mu 1)
- DPF2 (double PHD fingers 2)
- GRN (granulin precursor)
- DRD2 (dopamine receptor D2)
- SLC6A4 (solute carrier family 6 member 4)
- PHF8 (PHD finger protein 8)
- RELN (reelin)
- CNTNAP2 (contactin associated protein 2)
- KDM5A (lysine demethylase 5A)
- HLA-DQA1 (major histocompatibility complex, class II, DQ alpha 1)
- GABRA4 (gamma-aminobutyric acid type A receptor subunit alpha4)
- OPN4 (opsin 4)
- CRY2 (cryptochrome circadian regulator 2)
- UBE3A (ubiquitin protein ligase E3A)
- CSNK1E (casein kinase 1 epsilon)
- ARID1B (AT-rich interaction domain 1B)
- SOX4 (SRY-box transcription factor 4)
- ANK2 (ankyrin 2)
- GABRA5 (gamma-aminobutyric acid type A receptor subunit alpha5)
- GABRG3 (gamma-aminobutyric acid type A receptor subunit gamma3)
- TOP3B (DNA topoisomerase III beta)
- CHKB (choline kinase beta)
- CACNA1H (calcium voltage-gated channel subunit alpha1 H)
- AHDC1 (AT-hook DNA binding motif containing 1)
- ASXL3 (ASXL transcriptional regulator 3)
- RTN4R (reticulon 4 receptor)
- CHRM2 (cholinergic receptor muscarinic 2)
- PQBP1 (polyglutamine binding protein 1)
- CLOCK (clock circadian regulator)
- SHANK3 (SH3 and multiple ankyrin repeat domains 3)
- GBA1 (glucosylceramidase beta 1)
- BMAL1 (basic helix-loop-helix ARNT like 1)
- SYNGAP1 (synaptic Ras GTPase activating protein 1)
- SLC6A3 (solute carrier family 6 member 3)
- BDNF (brain derived neurotrophic factor)
- GRIN2B (glutamate ionotropic receptor NMDA type subunit 2B)
- ASH1L (ASH1 like histone lysine methyltransferase)
- TBR1 (T-box brain transcription factor 1)
- HTR2A (5-hydroxytryptamine receptor 2A)
- CHMP2B (charged multivesicular body protein 2B)
- GAL (galanin and GMAP prepropeptide)
- NPAS2 (neuronal PAS domain protein 2)
- C4A (complement C4A (Chido/Rodgers blood group))
- PRPS1 (phosphoribosyl pyrophosphate synthetase 1)
- APOE (apolipoprotein E)
- ADNP (activity dependent neuroprotector homeobox)
- PGAP2 (post-GPI attachment to proteins 2)
- GABRR1 (gamma-aminobutyric acid type A receptor subunit rho1)
- FOXP2 (forkhead box P2)
- GABRB3 (gamma-aminobutyric acid type A receptor subunit beta3)
- DSCAM (DS cell adhesion molecule)
- NLGN1 (neuroligin 1)
- CYP2B6 (cytochrome P450 family 2 subfamily B member 6)
- UBE3B (ubiquitin protein ligase E3B)
- SMARCC2 (SWI/SNF related BAF chromatin remodeling complex subunit C2)
- HLA-DRB1 (major histocompatibility complex, class II, DR beta 1)
- DYRK1A (dual specificity tyrosine phosphorylation regulated kinase 1A)
- SMARCE1 (SWI/SNF related BAF chromatin remodeling complex subunit E1)
- NRXN1 (neurexin 1)
- ABCB7 (ATP binding cassette subfamily B member 7)
- ALDH2 (aldehyde dehydrogenase 2 family member)
- POGZ (pogo transposable element derived with ZNF domain)
- SETBP1 (SET binding protein 1)

Further genes annotated to more specific terms (170):
A2M, AADAC, AANAT, AARS1, ABCA3, ABCA7, ABCD1, ABHD11, ACOX1, ACTB, ACTG1, ADAM10, AGRN, ALDH5A1, ANKRD11, APCS, APTX, ATP7A, ATRX, BAZ1B, BCL7B, BRD4, BTBD9, BUB1B, BUD23,
C1QA, C1QB, C1QC, C3, CACNA1C, CASK, CDKL5, CEP57, CLDN3, CLDN4, CLIP2, CLU, CREBBP, CST3, CTSB, CTSD, DBH, DBN1, DCAF17, DEPDC5, DLAT, DNAJC30, DNMT1, EFTUD2, EHMT1,
EIF4H, ELN, EP300, FGD1, FKBP6, FLNA, FMR1, FZD9, GAMT, GATM, GPC1, GPC3, GPC4, GSK3A, GSK3B, GTF2I, GTF2IRD1, GTF2IRD2, HDAC8, HNRNPA1, HNRNPA2B1, HPRT1, hsa-miR-590-5p, HSPG2, HTT,
IDS, IL6, ITM2B, ITPR1, KANSL1, KAT6B, KCNK9, L1CAM, LAMP2, LAT2, LGI1, LIMK1, MAOA, MAP2K5, MED12, MEIS1, METTL27, MICAL1, MIR17HG, MLXIPL, MT-ND1, MT-ND2, MYCN, NAT2, NCF1,
NIPBL, NOTCH3, NSUN5, OCA2, OFD1, ORAI1, PAX6, PDHA1, PDHB, PDHX, PDP1, PHOX2B, PIGA, PIK3R5, PNKP, POLG, PPP5C, PRNP, PSEN1, PSEN2, PTPRD, RAB18, RAB3GAP1, RAB3GAP2, RAD21,
RALGPS2, RFC2, RPS6KA3, SACS, SATB2, SDC1, SDC2, SDC3, SERPINA3, SETX, SIL1, SKOR1, SLC16A2, SLC6A8, SMARCA2, SMC1A, SMC3, SORL1, SPG11, STIM1, STX1A, TBC1D20, TBC1D24, TBL2, TCF4,
TIMM8A, TM2D3, TMCO1, TMEM270, TOX3, TREM2, TRIM50, TRIP13, TRNT1, TUBA1A, TWNK, UNC5C, UPF3B, VCP, VPS13B, VPS37D, WT1, XRCC1, YWHAZ, ZEB2

Identifier: DOID:150
Synonyms: behavior disorders; Mental Disorder; mental disorders; Psychiatric Diagnosis; severe mental disorder; severe mental disorders
Parent terms: is a brain disease
Child terms with annotated genes: developmental disorder of mental health (190); impulse control disorder (1); cognitive disorder (84); substance-related disorder (30); somatoform disorder (1); sleep disorder (20); Schizophrenia Spectrum and Other Psychotic Disorders (24); Neurodevelopmental Disorders (192)
